Organism: Homo sapiens
Source: Harmonizome dataset GO Biological Process Annotations 2023
Set type: biological process
Association: gene-biological process associations from curated gene annotations
Measurement: association by literature curation

Genes (10):
ENPP7, ORMDL1, ORMDL2, ORMDL3, PLA2G6, PRKCD, SAMD8, SIRT3, SPHK1, SPHK2

Set: regulation of ceramide biosynthetic process
Any process that modulates the frequency, rate or extent of a ceramide biosynthetic process. (Gene Ontology, GO_2000303)
Link: http://amigo.geneontology.org/amigo/term/GO_2000303
